Organism: Arabidopsis thaliana
Source: Gene Ontology annotations
Aspect: biological process
Evidence codes: IBA biological aspect of ancestor; IMP mutant phenotype

Genes annotated directly (6):
- AT3G57060 (binding protein): involved in, IBA
- AT4G15890 (binding protein): acts upstream of or within, IMP PMID:27385818 | involved in, IBA
- HEB2 (condensin-2 complex subunit H2-like protein): involved in, IBA
- MMD1 (RING/FYVE/PHD zinc finger superfamily protein): acts upstream of or within, IMP PMID:27385818 | acts upstream of or within positive effect, IMP (happens during meiotic cell cycle; occurs in PO:0020047) PMID:32572214 | involved in, IBA
- PKDM7D (Transcription factor jumonji (jmj) family protein / zinc finger (C5HC2 type) family protein): acts upstream of or within positive effect, IMP (happens during meiotic cell cycle; occurs in PO:0020047) PMID:32572214
- SYN1 (Rad21/Rec8-like family protein): acts upstream of or within, IMP PMID:10072401

GO term: meiotic chromosome condensation
Compaction of chromatin structure prior to meiosis in eukaryotic cells.
Identifier: GO:0010032
Synonyms: chromosome condensation involved in meiotic cell cycle
Parent terms: is a chromosome condensation; is a chromosome organization involved in meiotic cell cycle
